Organism: Homo sapiens
Source: Enrichr library Rare Diseases GeneRIF ARCHS4 Predictions
Set type: genes associated with a disease
Resource: https://www.ncbi.nlm.nih.gov/gene/about-generif

Genes (200):
SLCO3A1 ZC3H12A BCL3 NFKB1 TNFRSF1B CD40 MSC CXCL3 TMEM51 PLEKHM2 PIM3 CCL2 STAB1 NINJ1 ITPKC ABTB2 METRNL CD163 PTPN1 TRIP10 CYP1B1 PLAUR NFKB2 CH507-9B2.1 SLAMF1
OASL CSF3 CD68 PIK3R5 RAB12 CCR5 ICAM1 CRACDL LILRB2 ADPRH NLRP3 RSAD2 ARHGEF10L CHMP4B IL7 EPOP LAMP1 ACOD1 STX11 SQOR CEBPB MMP19 IL1A P2RX7 FCAMR
DOT1L IL15RA SLC2A6 KMO SLAMF7 SIRPA CTSZ SOD2 BCL2A1 CASP5 CDKN1A PTGIR TRAF1 GPR84 IL1RN ATP13A3 RNASE1 SLC43A2 RBM47 PSTPIP2 ARHGAP31 SGPP2 TNF TMEM106A DUSP5
DTX2 AC013444.1 SOCS3 GPR42 CD83 DAGLA NIPAL4 LILRB5 PTGS2 ARHGEF11 CXCL1 DNAAF1 P2RX4 CFLAR SBNO2 SEMA6B TNFAIP8 TICAM1 PILRA DHX58 B4GALT5 TNIP3 IRF7 SPHK1 RNF19B
SIGLEC1 DRAM1 C1QC UNC93B1 OGFR RIPK1 CXCL2 CRLF2 ETV3 FNIP2 DUSP2 IL27 CXCL8 MAP3K8 IL1B GRAMD1A ADGRE2 LILRB1 ISG15 ZFYVE26 HIVEP2 OLR1 COXFA4L3 KYNU MMP9
IFIT3 LACTB GCH1 IL10RA RELB PLK3 IL6 TNIP1 HELZ2 ZNRF2 RND1 CCL3 AMPD3 CLCF1 FLVCR2 LGMN EHD1 INSIG1 GADD45B CCL3L1 RAB7B ADORA2A BATF2 TSLP ZNFX1
PDGFB TNFAIP2 WI2-1896O14.1 TNFSF9 FFAR3 PML CYP27B1 PFKFB3 HNRNPA1P54 CCL3L3 SRC TOM1 IFIH1 GPR132 MGLL FTL ATF3 CD274 GBP1 CCRL2 NEURL3 FOLR2 KCNN4 CMPK2 IER3
IRAK2 RNF144B SERPINB2 RGL1 MAPKAPK2 RASL11A PTX3 DOCK4 USP12 NR4A3 MOB3C G0S2 SLC15A3 SOCS1 EMILIN2 IL10 GPR31 FOSL2 SPSB1 IFNB1 LILRB4 RP11-12A2.1 CFAP99 ACSL1 NFKBIE

Gene set: Pseudoaldosteronism
